Organism: Rattus norvegicus
Source: Gene Ontology annotations
Aspect: biological process
Evidence codes: IBA biological aspect of ancestor; IEA electronic annotation; ISO sequence orthology

Genes annotated directly (3):
- Papss1 (3'-phosphoadenosine 5'-phosphosulfate synthase 1): involved in, IEA; IBA; ISO
- Sult2b1 (sulfotransferase family 2B member 1): acts upstream of or within, ISO
- Papss2 (3'-phosphoadenosine 5'-phosphosulfate synthase 2): acts upstream of or within, ISO | involved in, IEA; ISO

GO term: sulfate assimilation
The pathways by which inorganic sulfate is processed and incorporated into sulfated compounds.
Identifier: GO:0000103
Synonyms: sulphate assimilation
Parent terms: is a sulfur compound metabolic process
